Metanephrine
Homo sapiens, DSigDB

Evidence: text mining of abstracts

Genes named with it (3):
- DDR2 (discoidin domain receptor tyrosine kinase 2): PMID 22167067, 23480014, 23749818, 23749818, 23745650, 23745650
- GLUD1 (glutamate dehydrogenase 1): PMID 21039729, 21167381, 22441002, 20514823, 21262951
- CYREN (cell cycle regulator of NHEJ): PMID 24239180, 22948421, 21894215, 22653742, 24059371, 20514823
